Organism: Homo sapiens
Source: Enrichr library Rare Diseases GeneRIF Gene Lists
Set type: genes associated with a disease
Resource: https://www.ncbi.nlm.nih.gov/gene/about-generif

Genes (112):
IL1A, CXCR2, CD40, SPP1, TGFB1, NOD2, ETS1, TNFSF13, TGFBR1, TIRAP, STAT3, CCL21, TYMS, NFKB1, IL1RN, MMP2, IL17A, ENO1, TLR7, IL2, IRF1, MIR155, TNFAIP3, CDH5, HLA-B,
IL15, STAT4, SLC11A1, IL10, CCR5, MIR146A, CCL2, GSTT1, HLA-G, HLA-A, IL15RA, TRIM39, LTA, MIR196A2, CPB2, TNF, ERAP1, HNRNPA2B1, HLA-C, IL12A, MVK, RORC, FCGR3A, F2, FCN2,
IL33, NOS2, FCGR3B, CXCL8, TREM1, CRP, MMP9, NOS3, TLR4, KLRC1, CYP1A1, TNFRSF1A, SOD2, ITGAX, IL18, ACE, IL23R, MPO, VEGFA, FCGR2A, ICAM1, IL23A, IRF5, IL4, IL1B,
IFNG, MEFV, CTLA4, F5, IL17F, IL12RB2, IL37, PROZ, ANGPT1, DEFA1, NLRP3, TLR2, CD28, TNFSF13B, ITGA2, HLA-E, IL27, MBL2, RETN, FCRL3, IL12B, MTHFR, TLR9, TGFBR3, GSTM1,
SUMO4, IL6, KIR3DL1, PTPN22, VDR, FOXP3, MICA, IL21, CYP2C19, ABCB1, TNFRSF1B, KIR3DS1

Gene set: Bd syndrome
